submandibular gland disease
Xenopus tropicalis, Alliance of Genome Resources disease annotations

Diseases involving the SUBMANDIBULAR GLAND.

Identifier: DOID:12897
Synonyms: submandibular gland diseases
Parent terms: is a salivary gland disease
Evidence codes: IEA electronic annotation

Associated genes (1):
- fn1 (fibronectin 1): marker via orthology, IEA based on Fn1 (Rno)
